# Cancer cell, Stomach, Gastric Cancer

Organism: Homo sapiens
Source: CellMarker 2.0
Tissue: Stomach
Condition: Gastric Cancer

Marker genes (7):
- CA199: experiment (PMID 35362262)
- CDH17 (cadherin 17): experiment (PMID 35087207)
- CEACAM5 (CEA cell adhesion molecule 5): reported as CEA; experiment (PMID 35362262)
- COL3A1 (collagen type III alpha 1 chain): experiment (PMID 35087207)
- EPCAM (epithelial cell adhesion molecule): experiment (PMID 35087207)
- MUC16 (mucin 16, cell surface associated): reported as CA125; experiment (PMID 35362262)
- PDGFRB (platelet derived growth factor receptor beta): experiment (PMID 35087207)

Cell Ontology: CL:0001064
Papers: Single-cell analysis of gastric pre-cancerous and cancer lesions reveals cell lineage diversity and intratumoral heterogeneity. NPJ precision oncology 2022 (PMID 35087207) | Plasma extracellular vesicle derived protein profile predicting and monitoring immunotherapeutic outcomes of gastric cancer. Journal of extracellular vesicles 2022 (PMID 35362262)
